Compound: JP3000
Species: Homo sapiens
Database: Probes & Drugs

Targets (6):
- RXRA (retinoid X receptor alpha): biochemical pActivity 8.3; cellular pActivity 8.73
- RXRG (retinoid X receptor gamma): biochemical pActivity 8.4; cellular pActivity 8.81
- RXRB (retinoid X receptor beta): biochemical pActivity 8.85; cellular pActivity 9.0
- RARA (retinoic acid receptor alpha): cellular pActivity 7.54
- RARB (retinoic acid receptor beta): cellular pActivity 7.54
- RARG (retinoic acid receptor gamma): cellular pActivity 7.54
